impaired branching involved in terminal bronchiole morphogenesis
Mus musculus, Mouse Genome Informatics, Mammalian Phenotype annotations of single-gene genotypes

partial or complete failure of the process in which the branched structure of the terminal bronchioles are generated and organized

Identifier: MP:0011032
Parent terms: is a abnormal branching involved in terminal bronchiole morphogenesis

Genes whose perturbation gives this phenotype (5):
- Bag6 (BCL2-associated athanogene 6): Bag6<tm1Pmc>/Bag6<tm1Pmc> PMID:16287848
- Celsr1 (cadherin, EGF LAG seven-pass G-type receptor 1): Celsr1<Crsh>/Celsr1<Crsh> PMID:20223754
- Lox (lysyl oxidase): Lox<tm1Soin>/Lox<tm1Soin> PMID:16192629
- Nfib (nuclear factor I/B): Nfib<tm1Hsch>/Nfib<tm1Hsch> PMID:11850179
- Vangl2 (VANGL planar cell polarity 2): Vangl2<Lp>/Vangl2<Lp> PMID:20223754
